MP:0009011 prolonged diestrus
Mus musculus, Enrichr library MGI Mammalian Phenotype 2017

Set type: genes associated with a phenotype

Genes (18):
- Drd2 (dopamine receptor D2)
- Il2rg (interleukin 2 receptor, gamma chain)
- Tacr3 (tachykinin receptor 3)
- Nr2f2 (nuclear receptor subfamily 2, group F, member 2)
- Nos3 (nitric oxide synthase 3, endothelial cell)
- Csf2 (colony stimulating factor 2 (granulocyte-macrophage))
- Nhlh2 (nescient helix loop helix 2)
- Bmpr1b (bone morphogenetic protein receptor, type 1B)
- Hoxa5 (homeobox A5)
- Csf1r (colony stimulating factor 1 receptor)
- Ghr (growth hormone receptor)
- Nos2 (nitric oxide synthase 2, inducible)
- Fshr (follicle stimulating hormone receptor)
- AKR1C3
- Scd1 (stearoyl-Coenzyme A desaturase 1)
- Tac2 (tachykinin 2)
- Lep (leptin)
- Ube2q1 (ubiquitin-conjugating enzyme E2Q family member 1)
